TMSB4X (Homo sapiens): relations recorded in curated interaction databases

TMSB4X interacts with ACTA1 (BioGRID/HPRD) [PMID 9153421, 11812134]; ACTA2 (HPRD) [PMID 11812134]; ACTB (IntAct/HPRD) [PMID 11812134, 27184079]; ACTG1 (BioGRID/HPRD) [PMID 8617195, 15163409]; ADK (BioGRID) [PMID 35831314]; AGRN (BioGRID) [PMID 29872149]; AKAP8L (IntAct/BioGRID) [PMID 32296183]; ALAS1 (BioGRID) [PMID 25416956]; ANXA7 (IntAct/BioGRID) [PMID 21900206]; APLP1 (IntAct/HPRD) [PMID 16169070]; APP (IntAct) [PMID 32814053]; AURKA (BioGRID) [PMID 32989298]; BCAR1 (IntAct) [PMID 28007913]; BMI1 (IntAct) [PMID 34316702]; CAV1 (IntAct/BioGRID) [PMID 31980649]; CDKN1A (IntAct/BioGRID) [PMID 21900206]; CFTR (IntAct) [PMID 29924966]; COG6 (IntAct/BioGRID) [PMID 32296183]; CRABP2 (BioGRID) [PMID 35831314]; EEF1A1 (IntAct) [PMID 16169070]; EZH2 (BioGRID) [PMID 36517590]; FAM118B (IntAct/BioGRID) [PMID 21900206]; FHL3 (IntAct/BioGRID) [PMID 32296183]; GOLGA6L9 (IntAct/BioGRID) [PMID 32296183]; GRB7 (IntAct/BioGRID) [PMID 21900206].
TMSB4X interacts with HEBP1 (BioGRID) [PMID 35831314]; HNRNPH1 (BioGRID) [PMID 26760575]; HSF1 (BioGRID) [PMID 36339263]; HSF2 (IntAct/BioGRID) [PMID 26496610]; HSF2BP (IntAct/BioGRID) [PMID 32296183]; IGSF21 (IntAct) [PMID 16169070]; ILK (BIND/HPRD) [PMID 15565145]; INPPL1 (BioGRID) [PMID 35271311]; IQCJ-SCHIP1 (BioGRID) [PMID 20195357]; KRT13 (BioGRID) [PMID 25416956]; KRT15 (BioGRID) [PMID 25416956]; KRT31 (IntAct/BioGRID) [PMID 25416956, 32296183]; KRT34 (IntAct/BioGRID) [PMID 32296183]; KRT36 (IntAct/BioGRID) [PMID 32296183]; KRT40 (BioGRID) [PMID 25416956]; KRTAP8-1 (IntAct/BioGRID) [PMID 32296183]; LIMS1 (BIND/HPRD) [PMID 15565145]; MAPT (IntAct) [PMID 35063084]; MAX (BIND) [PMID 12808131]; MLH1 (IntAct/BioGRID) [PMID 17967441, 20706999]; MYC (BIND) [PMID 12808131]; MYH6 (IntAct/BioGRID) [PMID 26496610]; NLRP7 (BioGRID) [PMID 33838681]; PCNA (IntAct) [PMID 26030842]; PNMA1 (BioGRID) [PMID 25416956].
TMSB4X interacts with PPP4C (HPRD) [PMID 9647778]; RAD21 (BioGRID) [PMID 22145905]; RBPMS (BioGRID) [PMID 25416956]; RHOG (IntAct) [PMID 33513601]; RIF1 (IntAct) [PMID 16169070]; RPL5 (IntAct) [PMID 27184079]; RPS27 (IntAct) [PMID 27184079]; SCHIP1 (IntAct/BioGRID) [PMID 20195357]; SLCO2B1 (HPRD) [PMID 16169070]; SMN1 (IntAct/BioGRID) [PMID 21900206]; SMN2 (IntAct/BioGRID) [PMID 21900206]; STAB2 (IntAct) [PMID 18519035]; TAF1 (BIND) [PMID 12808131]; TAF1D (IntAct/BioGRID) [PMID 21900206]; TGM2 (HPRD) [PMID 10611475]; TK1 (IntAct/BioGRID) [PMID 21900206]; TLE1 (IntAct) [PMID 16169070]; TP53 (IntAct) [PMID 16169070]; TRIM23 (BioGRID) [PMID 25416956]; TRIM27 (BioGRID) [PMID 25416956]; TRIM67 (BioGRID) [PMID 36215168]; TRIP6 (BioGRID) [PMID 25416956]; UHMK1 (IntAct/BioGRID) [PMID 32296183]; UNC119 (IntAct) [PMID 16169070]; ZNF526 (IntAct/BioGRID) [PMID 26496610].